Organism: Caenorhabditis elegans
Source: WormEnrichr library GO Biological Process AutoRIF Predicted zscore
Set type: genes predicted for the term from their co-expression with genes already linked to it

Genes (200):
aat-3, adr-1, afd-1, ain-2, alg-2, ama-1, ani-1, apa-2, atg-2, atrn-1, attf-3, baz-2, bet-2, C06B8.7, C35E7.5, C52B9.8, cam-1, cbp-1, ccar-1, ccr-4, cdc-25.2, cdh-1, cdh-3, cdh-4, cec-5,
cec-8, ced-11, ceh-20, chd-3, chd-7, chdp-1, cht-1, citk-1, clec-78, cls-3, cnt-2, coh-1, col-99, crb-1, csk-1, daf-1, daf-3, ddr-2, din-1, dip-2, dlg-1, dnj-27, dpy-21, dpy-22, dpy-23,
dpy-27, dpy-28, dys-1, ebax-1, efn-4, elks-1, emb-5, epg-7, epi-1, F08G2.7, F31A3.5, F33H2.3, F39C12.1, F44F1.6, F46H5.4, F53B3.5, fbxc-51, frm-5.1, gck-4, gei-4, gei-8, gid-7, git-1, gogo-1, grdn-1,
hcp-6, hid-1, hlh-2, hmr-1, hrpa-1, hrpr-1, hrpu-2, hsp-3, htz-1, igcm-3, igdb-2, inx-3, jac-1, jmjd-2, K09F5.6, K10C3.4, lam-1, lam-2, lam-3, ldb-1, let-413, let-418, let-526, let-765, lgl-1,
lin-17, lin-59, lin-66, lrch-1, lrk-1, lron-11, lrp-2, mab-20, madd-2, magi-1, mbk-1, mcd-1, mig-15, mig-38, mtm-3, mtm-5, myrf-2, ncam-1, nlr-1, nono-1, nrde-3, nsy-1, nurf-1, pat-3, pbrm-1,
phf-10, pix-1, pkn-1, plx-1, plx-2, pop-1, pqn-15, pqn-39, pqn-41, pqn-65, pqn-80, pqn-87, prp-8, ptp-3, ptrn-1, pxd-1, R09E10.5, rga-9, rig-4, sam-10, sax-3, scd-1, sdc-1, sdc-3, sdn-1,
sea-2, sec-16A.2, set-16, set-19, set-26, sma-1, sma-9, smc-3, smk-1, snrp-200, sop-2, sor-1, spat-3, spc-1, src-1, ssl-1, sup-26, sup-37, swsn-1, swsn-4, swsn-7, syd-2, syg-1, syg-2, T09B4.5,
T26C12.3, taf-3, tam-1, ten-1, tln-1, tol-1, top-2, trr-1, uggt-1, unc-33, unc-34, unc-40, unc-44, unc-70, unc-73, unc-84, vab-1, vab-15, wdfy-3, wnk-1, Y39G10AR.11, Y75B8A.6, ZK1053.4, zoo-1, ztf-6

Gene list: tRNA processing (GO:0008033)
